histone H4K12ac reader activity
Macaca mulatta, Gene Ontology annotations

A histone reader that recognizes a histone H4 acetylated at lysine 12.

Identifier: GO:0140011
Parent terms: is a histone H4 reader activity
Aspect: molecular function
Evidence codes: IEA electronic annotation

Genes annotated directly (1):
- BRD2 (bromodomain containing 2): enables, IEA
